Organism: Candida albicans SC5314
Source: Candida Genome Database phenotype annotations

Genes whose perturbation gives this phenotype (1):
- CRZ2 (Crz2p): overexpression, homozygous diploid, classical genetics PMID:29998470

Phenotype: resistance to chemicals: increased (bile acid salt)
Parent terms: is a resistance to chemicals: increased
